# Mecp2 and Associated Rett Syndrome Homo sapiens WP3584

Organism: Homo sapiens
Source: Enrichr library WikiPathways 2016
Set type: genes taking part in a curated pathway
Resource: http://www.wikipathways.org/index.php/Download_Pathways

Genes (48):
- OPRK1 (opioid receptor kappa 1)
- TAF1 (TATA-box binding protein associated factor 1)
- BCL6 (BCL6 transcription repressor)
- FGF4 (fibroblast growth factor 4)
- CTCF (CCCTC-binding factor)
- TAP1 (transporter 1, ATP binding cassette subfamily B member)
- CSRP1 (cysteine and glycine rich protein 1)
- POU4F1 (POU class 4 homeobox 1)
- PRPF38A (pre-mRNA processing factor 38A)
- REST (RE1 silencing transcription factor)
- SIN3A (SIN3 transcription regulator family member A)
- YBX1 (Y-box binding protein 1)
- FGF5 (fibroblast growth factor 5)
- FGF3 (fibroblast growth factor 3)
- GPRIN1 (G protein regulated inducer of neurite outgrowth 1)
- NF1 (neurofibromin 1)
- DLX5 (distal-less homeobox 5)
- HNRNPF (heterogeneous nuclear ribonucleoprotein F)
- ARHGEF26 (Rho guanine nucleotide exchange factor 26)
- SP1 (Sp1 transcription factor)
- CNP (2',3'-cyclic nucleotide 3' phosphodiesterase)
- HNRNPH1 (heterogeneous nuclear ribonucleoprotein H1)
- MEF2C (myocyte enhancer factor 2C)
- GRIN1 (glutamate ionotropic receptor NMDA type subunit 1)
- RBFOX1 (RNA binding fox-1 homolog 1)
- GRIA1 (glutamate ionotropic receptor AMPA type subunit 1)
- GABRR2 (gamma-aminobutyric acid type A receptor subunit rho2)
- SP3 (Sp3 transcription factor)
- MECP2 (methyl-CpG binding protein 2)
- GAMT (guanidinoacetate N-methyltransferase)
- SST (somatostatin)
- FGF2 (fibroblast growth factor 2)
- BDNF (brain derived neurotrophic factor)
- POU3F2 (POU class 3 homeobox 2)
- TET1 (tet methylcytosine dioxygenase 1)
- SMC3 (structural maintenance of chromosomes 3)
- NCOR1 (nuclear receptor corepressor 1)
- CREB1 (cAMP responsive element binding protein 1)
- CDON (cell adhesion associated, oncogene regulated)
- NREP (neuronal regeneration related protein)
- E2F1 (E2F transcription factor 1)
- CEBPD (CCAAT enhancer binding protein delta)
- MBP (myelin basic protein)
- MYT1 (myelin transcription factor 1)
- EZH2 (enhancer of zeste 2 polycomb repressive complex 2 subunit)
- GAD1 (glutamate decarboxylase 1)
- FUT8 (fucosyltransferase 8)
- MAG (myelin associated glycoprotein)
